Organism: Caenorhabditis elegans
Source: Gene Ontology annotations
Aspect: biological process
Evidence codes: IEA electronic annotation

Genes annotated directly (1):
- pat-3 (Integrin beta pat-3): involved in, IEA

Further genes annotated to more specific terms (14):
- pat-2 (Integrin alpha pat-2)
- lim-8 (PDZ domain-containing protein)
- unc-22 (Twitchin;non-specific serine/threonine protein kinase)
- unc-52 (Basement membrane proteoglycan;Basement membrane-specific heparan sulfate proteoglycan core protein;Ig-like domain-containing protein)
- ect-2 (Protein ECT2)
- unc-89 (Muscle M-line assembly protein unc-89)
- fhod-1 (FH1/FH2 domain-containing protein 3;FH1/FH2 domain-containing protein 3-like;Formin HOmology Domain)
- pat-6 (Paralyzed arrest at two-fold protein 6)
- unc-15 (Paramyosin)
- pat-4 (Integrin-linked protein kinase homolog pat-4)
- unc-97 (LIM domain-containing protein unc-97)
- clp-1 (Calpain clp-1)
- cpna-1 (Copine family protein 1)
- unc-112 (Protein unc-112)

GO term: regulation of actomyosin structure organization
Any process that modulates the frequency, rate or extent of the assembly, arrangement of constituent parts, or disassembly of cytoskeletal structures containing both actin and myosin or paramyosin.
Identifier: GO:0110020
Parent terms: is a regulation of actin cytoskeleton organization
Regulates: regulates actomyosin structure organization
Child terms with annotated genes: regulation of stress fiber assembly (2); regulation of sarcomere organization (12); regulation of cytokinesis, actomyosin contractile ring assembly (1)
